Organism: Xenopus tropicalis
Source: Alliance of Genome Resources disease annotations
Evidence codes: IEA electronic annotation

Associated genes (1):
- ap1s3 (adaptor related protein complex 1 subunit sigma 3): implicated via orthology, IEA based on AP1S3 (Hsa)

Disease: psoriasis 15
A psoriasis characterized by pustular psoriasis that has material basis in heterozygous mutation in the AP1S3 gene on chromosome 2q36.1.
Identifier: DOID:0111281
Synonyms: AP1S3-RELATED CONDITION; PSORS15
Parent terms: is a psoriasis
